Organism: Schizosaccharomyces pombe
Source: Gene Ontology annotations
Aspect: biological process
Evidence codes: IC inferred by curator; IEA electronic annotation

Genes annotated directly (2):
- SPOM_SPCC417.11C (glutamate-1-semialdehyde 2,1-aminomutase aminotransferase): involved in, IC
- tsp0 (tspO-like protein): involved in, IEA

Further genes annotated to more specific terms (19):
aim19, cox10, etp1, fxn1, hem1, hem12, hem13, hem14, hem15, hem2, hem25, hem3, hem4, met1, met8, mrs3, SPOM_SPAC4G8.08, SPOM_SPAP14E8.05C, ymc1

GO term: tetrapyrrole metabolic process
The chemical reactions and pathways involving tetrapyrroles, natural pigments containing four pyrrole rings joined by one-carbon units linking position 2 of one pyrrole ring to position 5 of the next.
Identifier: GO:0033013
Synonyms: tetrapyrrole metabolism
Parent terms: is a metabolic process
Child terms with annotated genes: porphyrin-containing compound metabolic process (20); tetrapyrrole biosynthetic process (20)
